# 500 genes down-regulated by SARS-CoV-2 in mouse Liver cells at 3 dpi from GSE162113

Organism: Mus musculus
Source: Enrichr library COVID-19 Related Gene Sets 2021
Set type: gene sets from coronavirus studies: infection signatures, host interactors and screen hits
Resource: https://maayanlab.cloud/covid19/

Genes (412):
Siah2, Dnajb1, Nkiras1, Slc29a1, Myo1b, Mgat2, Nfat5, Kmt2d, Brwd1, Megf9, Stk38l, Ubqln1, Pnkd, Phc3, Nktr, Rfxank, Prpf4b, Tcf7l1, Tuba4a, Pabpn1, Tra2a, Slc15a2, Capn15, Napb, Hsph1,
Bace1, Osbp, Cep350, Aasdhppt, Lgalsl, Ndrg1, Creb1, Tnk2, Trip11, Ints2, Ampd2, Ubxn7, Dnajb2, Txnrd2, Wwc1, Paox, Cry1, Srcin1, Dab2, Atp2a2, Spsb3, Cth, Dhrs3, Anks3, Mtfp1,
Tmie, Gprasp1, Alg12, Tubb4b, Atp2a1, Tardbp, Mapk15, Tecpr2, Avpr1a, Usp48, Ubr4, Plppr2, Shb, Acly, Gmppa, Mims1, Copg1, Tfg, Pde8a, Leap2, Ncoa5, Mogs, Med13, Cyp2u1, Ergic1,
Dstyk, Slc17a4, Simc1, Sec14l2, Sned1, Sumo3, Mcu, Txlng, Ssr1, Eml3, Ahctf1, Macrod1, Fgd5, Dusp16, Glo1, Rabgef1, Lrfn3, Slc10a5, Crem, Rbm10, Nelfa, Pmvk, Neb, Dus1l, Ap1g1,
Prkci, Mtmr4, Map3k2, Mical2, Nectin1, Hspa5, Pdgfc, Kif13b, Nat10, Rai14, Ints10, Smagp, Slc30a10, Insig1, Clic4, Agpat2, Slc17a3, Mcc, Palld, Ormdl3, Mrps27, Rnf144b, Cbs, Tmed9, Dnm1l,
Hspa8, Fpgs, Tab2, Rcor1, Sos1, Desi2, Elovl3, Ppdpf, Cstf3, Slc45a3, Ccdc159, Insc, Ethe1, Aqp8, Rbm14, Hsp90aa1, Psen2, Spon2, Leo1, Mrap, Ptpa, Pdia4, Arl4a, Gpr137, Mis12,
Thra, Nfatc3, Camk2b, Gcc1, Pstpip2, Rtp3, Cep97, Txndc11, B3galnt2, P4ha1, Luc7l, Gpam, Carmil1, Hnrnph1, Wdr89, Dnajb14, Nck1, Fndc3a, Pxdc1, Irs1, Amdhd1, Smarcd1, Camk1d, Cdk20, Glud1,
Gale, Atf6b, Bag3, Bdp1, Pign, Acss2, Sec22b, Syncrip, Pgrmc2, Col7a1, Jmjd6, Cited2, Enpep, Blcap, Gbf1, Taf1, Caprin1, Ypel2, Tra2b, Mdn1, Banp, Pde9a, Szt2, Ckap5, Osbpl8,
Diaph1, Cimap1b, Gfpt1, Atat1, Calr, Stip1, Celsr1, Zfpm1, Mvd, Rfx7, Hspa1b, Gsk3b, Grk5, Mapda, Vcl, Anp32a, Sc5d, B3gat3, Actb, Slc18b1, Edrf1, Selenoi, Sigmar1, Cnnm4, Dtx4,
Scnn1a, Slc5a3, Fam13b, Nedd4l, Fndc4, Kpnb1, Clpx, Atf2, Uba6, Magix, Pnkp, Zscan29, Map7, Bco2, Preb, Pdk4, Rd3, Wrap73, Vasn, Ttll3, Atf5, Zbtb40, Zcchc7, Ywhag, Clk1,
Grid1, Ppp1r3b, Repin1, Adgra3, Pip4k2b, Syvn1, Hnrnpa3, Raph1, Abcb11, Dock6, Ddc, Cep44, Uspl1, Chka, Mif4gd, Atp2b2, Sco2, Pikfyve, Akap12, Edem1, Cs, Fam193b, Ino80d, Magt1, Mims2,
Rbm8a, Arid4b, Ddit3, Usp37, Ccdc127, Derl2, Trim65, Usp34, Kmt2e, Crebbp, Zbtb7b, Net1, Hinfp, Fkbp4, Clock, Slc16a6, Myrf, Smc3, Tmem263, Proser2, Kynu, Pofut4, Hsd3b7, Commd7, Tsc22d3,
Adra1b, Ubqln4, Gas1, Slc25a44, Asb13, Mreg, Zbtb21, Apc, Sh3pxd2a, Ggcx, Aff1, Adck5, Piga, Klf12, Slc16a1, Plekhb1, Slc25a15, Raet1e, Kpna4, Ccnf, Hacl1, Cdk2ap2, Cnot3, Sucnr1, Hspa13,
Hexim1, Rmdn2, Alg2, Cad, Coq8a, Ric8b, Hyou1, Sphk2, Gmeb2, Zfhx4, Khsrp, S1pr1, Slc39a9, Dnajb4, Abca2, Tymp, Ddhd1, Catsper2, Ago2, Tmem41b, Xkr6, Zfyve16, Itsn1, Lipa, Hapln4,
Pnp, Necab1, Irgq, Cluh, Zcwpw1, Eml4, Ubfd1, Mrpl18, Spop, Cpeb4, Crybg3, Tmem147, Ubxn4, Tfpi2, Ppm1b, Med24, Ebp, Irf2bp2, Tuba1c, Npas2, Ap2a2, Sgpl1, Lrrc59, Mbnl1, Slc39a2,
Pxmp4, Tjp3, Chordc1, Jmjd1c, Tbl1x, Sec23b, Ccnl1, Xpo7, Insig2, Gldc, Srprb, Tubb2a, Amt, Hmgcs1, Bmal1, Nfil3, Wapl, Dpp9, Exog, Galt, Pik3c2a, U2af1, Luc7l3, Ago3, Zkscan3,
Gas7, Btg1, Manf, Fam149a, Clk3, Srgap3, Ttll12, Stx18, Tmed3, Gpd2, Tmcc1, Pcdh12

Study: GSE162113
